Organism: Arabidopsis thaliana
Source: Gene Ontology annotations
Aspect: molecular function
Evidence codes: IEA electronic annotation

Genes annotated directly (2):
- CYP86A1 (cytochrome P450, family 86, subfamily A, polypeptide 1): enables, IEA
- CYP704B1 (cytochrome P450, family 704, subfamily B, polypeptide 1): enables, IEA

GO term: long-chain fatty acid omega-hydroxylase activity
Catalysis of the reaction: an omega-methyl-long-chain fatty acid + O2 + reduced [NADPH--hemoprotein reductase] = an omega-hydroxy-long-chain fatty acid + H+ + H2O + oxidized [NADPH--hemoprotein reductase]. A long-chain fatty acid has an aliphatic tail containing 13 to 22 carbons.
Identifier: GO:0102033
Parent terms: is a fatty acid omega-hydroxylase activity
